Organism: Homo sapiens
Source: Harmonizome dataset CCLE Cell Line Gene Expression Profiles
Set type: cell line
Association: gene-cell line associations by differential expression of gene across cell lines
Measurement: gene expression by microarray

High expression (949):
RGS18, LTC4S, PLVAP, ANGPTL6, CCDC171, SLC10A7, PEAR1, PLCB2, AGPAT4-IT1, TP53RK, PHKB, GABRE, TTTY10, TPSG1, ZNF823, CDC14A, SWSAP1, DYRK1A, RYR3, RGS6, CLEC4M, CR1, BTK, GP1BA, DOCK8,
ITGA2B, SIGLEC16, CD84, PPBP, TEKT3, ZNF653, MYO9B, RUFY1, EXOC3L2, ZNF440, AGPAT4, KDM5D, GABBR1, RRAGB, FAM8A1, MYCT1, CTR9, SMARCA2, ZNF266, LINC01590, ZNF627, SNAPC3, ZNF559, LOC100507462, CBFA2T3,
DENND4C, PF4, CNST, HERC2, ATP6V0A2, KAZN, FAM32A, RNF130, FCER1A, SIN3B, PIKFYVE, RRAGA, STXBP5, PTGIR, ZNF561, GP6, ZMYND8, CNTLN, PCP2, ZNF628, RBM39, IRX1, UBR1, CCNYL2, ZNF317,
HAUS6, SAFB2, ELOF1, MLLT1, FERMT3, SHPRH, UBQLNL, CSF2RB, NAA80, SUSD1, TMEM91, BRWD1, SCAF8, ZNF292, INTS6L, HERC1, TUBB1, NCF4, RSRP1, ZNF562, KLHDC1, MAML1, DNM2, GMPR, RANBP6,
PRKCSH, GAB3, NTRK1, SIRAL2, ZNF585B, ZNF846, BRD10, EPS15, WRNIP1, MYO1F, RNF111, UBXN6, TYK2, ZNF426, LOC286367, MRGPRX2, SELP, FAM124B, TSGA10, JAK2, FPR3, LOC100506331, RGS9BP, RIPOR3, DUSP21,
ATP13A4, EPOR, LYVE1, CFP, CETP, GCSAML, ENPP3, KEAP1, ATG4C, NIPSNAP3B, C6orf163, ZNF175, ZDHHC21, EIF3G, ZNF22-AS1, SYNJ1, VAV1, KRI1, GTF2F1, USP15, LOC100507557, RNF24, FAM117A, HBD, PLCXD1,
FBXL12, ST7L, RUNX1-IT1, TRAPPC10, RASGRP2, TIPE1, ZNF225, ZNF229, MPP1, CTNNBL1, LCA5, IBTK, AK3, NFE2, SH3BGRL, GLUL, ZFPM1, PECAM1, KCNK6, CLK4, ZNF202, SCLT1, RAB8A, CLEC1B, HPGDS,
PIK3R6, TAL1, ACKR1, GP5, VWF, ZNF333, MORC3, SZT2, FAM43B, STXBP2, RAVER1, NOL8, NAT8B, ADGRB3, CASS4, VPS13A, SHANK3, RAMP3, PRKACB, BOLA3-DT, SIGLEC11, PPIL4, CRYBB2, MTM1, LYL1,
ADAT2, TAB2, PLPP6, NLRC3, ZNF441, MAP1S, C12orf76, MOB1B, MAN2A2, PWP2, ZNF304, CDC37, NPAT, RCL1, CDK19, ZNF211, RFX7, MAP3K5, ERMAP, CDC5L, LY6G6F, HDAC7, PLIN2, COL23A1, MYO16,
PLXNC1, CPB1, LMO2, SRSF11, TMED1, GIT2, CNOT8, TSPAN32, ABCB11, CNGA1, LOC81691, VAMP7, RIN3, CLCN4, NIPSNAP3A, RBM41, RAB6B, ZNF461, NOL4L, STARD8, CRLS1, FUT1, AHSP, HP1BP3, STXBP3,
PRICKLE1, CCDC28A, SLC40A1, ZNF224, VN1R1, CCDC82, SAP30L, PCYT2, TVP23C, INPP5D, ZNF302, MAP7, CDKL1, SPP2, NUP98, CCNY, CEP57L1, MADD, ZNF792, SYF2, ANKRD27, ATP7B, CDC37L1, CLK1, ZNF451,
RPS6, ATP7A, TRPC2, ACSM3, ZNF37BP, SOS1, PEX3, SNX3, PRKCQ, ZNF75A, RASAL3, TEX2, ETS2, CMPK1, GYS2, BSDC1, CFAP210, ICAM2, PICALM, GOSR2, PIP5K1B, TRMT1L, MARCHF2, HDC, CEP57,
USP48, MED23, LOC100505555, TEPSIN, ZNF69, KLRG1, STX11, NRGN, CRBN, SNAP23, DAPK2, PCMT1, ATF7IP2, PHACTR4, SMIM8, HBBP1, TXK, DENND4B, SMARCA4, MINPP1, ZNF529, ITGAM, CD200R1, OR2L13, PLCL1,
MS4A2, RHOG, GABRA1, ARRB1, SERPINB1, LOC401134, COL6A5, P2RX1, EIF4G3, ADAMTS3, SLC25A48, RYR2, ATG16L2, ZBTB48, GATA1, SWT1, DLGAP3, ECSIT, ZNF439, MAP3K7, EIF1AY, UBE4A, VWDE, CPPED1, PLA2G6,
ARHGEF12, BNIP2, FAM81B, GGTA1P, USP33, CKM, WDR37, FBRS, EPB42, NDUFC2, AMHR2, NARF, AK8, CD300C, MPIG6B, RFTN2, KEL, IRAK3, SCARF1, CD36, DCUN1D5, BMP2K, TIGD7, UBR4, ANKRD49,
GUSBP1, FAM89A, BACH1, C8orf44, ZNF274, LOC643201, RAB37, TGFB1, DLC1, GBGT1, NMI, MIER2, ZNF418, VPS50, MYSM1, MAML3, ICAM5, ZNF763, ELF4, ZNF560, PSTPIP2, ZNF850, TBXAS1, PIEZO2, TIMM29,
ZDHHC14, TTC17, CDKN2D, PSIP1, SLC18A2, MPL, GJA4, ENTHD1, PITPNM2, SPTA1, FRMD1, ARHGAP15, HYMAI, TTLL2, PCF11, FXN, HTRA2, ABCC4, BLZF1, RPS3, ING5, ARFGAP1, RNF146, TRAV13-1, AURKC,
NECAP2, ZNF546, LOC100379224, NEO1, AGPAT3, NAA38, ZNF557, ZBTB46, SLC24A4, CAVIN2, LAMTOR3, TSNAX, GPSM3, MCTP2, FCER1G, TEC, RSU1, CPA3, DEFB124, TBPL1, CCL23, GATA5, CCNL2, TPSAB1, EFHC2,
TMEM181, TLN1, AP1M1, C20orf203, PPAN, KLF1, SENP7, ASF1A, MIGA2, ABHD16A, STOM, ALKBH7, LOC100506354, GDF11, ESAM, SRSF3, SHFL, VPS13C, VANGL1, OR2C3, DCAF15, EXOC1, LTK, PFKL, TFRC,
SVOPL, ZNF641, LRRC70, SLC37A1, APLF, MYLK4, MACIR, YOD1, STATH, MCM9, KDM3A, ALS2, TBP, CFAP161, MBD5, FLI1, HPSE2, CMTM5, LCP2, AKAP19, ZSCAN9, ZNF500, ZBTB33, ADCY7, FAN1,
MICALL2, L3MBTL3, CLHC1, ICAM4, ZBTB44, ERVFRD-1, EPC2, CR1L, CLEC11A, P2RY1, TFR2, TAF7L, HNRNPA1, WT1-AS, TTC39B, ZNF33A, TIPE2, ZNF233, CYB5R4, FMO5, GMFG, SPTBN2, TRMT1, FRG1, KLHDC8B,
CA5B, SPN, RNF2, PIK3CB, GPR85, ARHGAP6, KCNH2, ZNF230, FAM120B, NCOA4, MTR, NME8, TFEC, UPF2, POU4F3, BIN2, ODF2, CARD8, ACAT1, XIRP2, CCRL2, NLK, GABRG2, ZNF404, GNMT,
GLMN, SHCBP1L, HBG2, MTERF2, TESPA1, SIGLEC6, ZC3H12C, MYL4, COLQ, SETD1B, DAB1, PTH2R, APOC1, PHACTR2, TRAPPC6B, CA1, HCST, ZEB2, IL3RA, PDE4A, NBR2, HYAL3, VPS26C, SLC15A2, TREML2,
SLC35G3, LRRC72, CCNDBP1, SMCP, KATNA1, CHFR, PHKA2, PTGS1, PRPF38B, LDB1, BOLL, CASP4, KANSL3, TBX19, UBR3, NBEAL2, FMO1, ETV6, GOLPH3L, BTBD1, PTGER3, PLIN3, HBB, LOC644794, ARID1B,
SH3GL1, LOC145474, MBLAC2, UROD, ADAMTS14, C16orf54, AQP10, LOC100130856, IL5RA, MIR29C, SNX19, ATXN2, FAM178B, RPL36, TLDC2, AKAP8, CASP6, ARV1, DNMT1, CCDC7, CNRIP1, UBR2, LAT, FAM171A1, SLC11A1,
ADGRE2, SLA2, ZNF644, LOC100507530, ERG, ALDH8A1, MMRN1, MYB, RIC1, BRD4, DYNLT5, USP21, PAXBP1-AS1, PRDM10, GAPT, SLC12A6, USP51, MACO1, TAGAP, DNAJC28, ATP2A3, NUP43, SUCNR1, HEATR5B, DFFB,
TTTY14, CCDC169, PKN1, TYROBP, STRIP1, SEC63, CD82, FHOD1, PPIP5K2, CD33, DPY19L2, DCD, ITGB1BP2, ARHGEF2, FBXO30, PDZD8, TBC1D23, EGFL7, ZNF112, PRKCB, LAPTM5, RASGRP4, PSMG1, CEP295, GTPBP1,
ARHGEF18, VTA1, ZMYM6, LOC153684, ZNF93, FAM76B, ANGPT2, TUBGCP5, ATP8B3, FBXO11, SYCP2L, BCLAF1, SENP6, ST3GAL2, LRIF1, STK38, TEX10, ZNF491, UBAC1, CDYL, COL6A6, RHAG, ZFAND2B, SIGLEC17P, RASSF1,
STAT5A, STAB1, TMEM88, ZNF267, POLR3GL, ARMH1, IMPG2, ADGRE3, STX7, MOB2, ACCS, NPFF, ABI1, BMP6, CC2D1A, MINAR1, LOC100129617, PPIEL, ZNF132, GATD3, ARAP3, UBL4A, RILP, ARID4B, N4BP2L1,
GATA2, TPMT, CARF, ARHGEF1, ZNF350, HAVCR2, UBASH3A, UTRN, KLC4, GTF2A2, APOBR, DSTYK, REC114, LOC100506844, MFNG, SACK1D, DRC7, ZNF264, HBS1L, TRIM33, ARAP1, ALAS2, TRAF6, SLC9A9, PTPRC,
SUGT1P3, PIK3CA, ZRANB2-AS1, DCTN4, PDSS2, ZRANB2, DOCK6, C14orf39, ZKSCAN4, NRROS, ZNF223, UTP14C, ZBTB34, ZNF599, TMEM242, LRRFIP2, TM6SF1, LOC653739, ZBTB11, ZNF649, DPPA5, RREB1, MED12, ZBTB49, SCARNA2,
FAM13A-AS1, TIE1, ZBTB17, KIT, LOC643072, ARHGAP4, PRG2, LRP2BP, MECP2, CYP11A1, QTMAN, MBTD1, C11orf21, EMID1, RPP40, CD164, TBC1D13, NIPBL, FREM1, MAPK8IP3, ZNF564, ZNF789, KDM5B, STAT5B, ZC3H11A,
LRRC8B, SERAC1, KIZ, LIPT1, SULT1A1, RPAP2, ASAH1, FYRD1, INPP5B, KCNMB2, RENBP, ADRA2A, IL23R, LGALS12, TOR4A, CYP7B1, LOC100505715, ROGDI, TRIM6, LOC100507311, PTPN7, USP45, C8G, LOC285593, TRAPPC11,
PSMA3-AS1, ULK3, CIB3, ICAM3, ARL8A, BRD7, RRP1B, CLC, MTFR1L, SLC13A3, ZNF137P, MAP3K3, GFI1B, DOCK11, ESYT1, TESMIN, PVALB, KRT73, PRKAR2B, FBXO7, TP53INP1, NRDC, GDPD1, SIGLEC5, CYP4A11,
TAB1, PHF3, PPP6R3, RICTOR, DIAPH1, MTHFR, TBC1D32, ANK1, ZNF331, YJU2, KIFAP3, FES, IL7, PSMA5, DNAAF3, UBA7, TENT2, RRN3, SRBD1, ZNF585A, RHCE, BLOC1S3, CYP4F2, COP1, TICAM1,
ZNF416, APBA2, TRMT13, KIAA1586, CD40LG, DHDH, ATG4D, MTMR14, MANBA, RNASEL, CLEC12A, ZDHHC17, JARID2, RRN3P3, ZFYVE1, ATP6AP1, CABP4, MPP7, NR1H2, ZNF805, ORC4, PLEKHA8P1, CILP, HIPK1, TAOK3,
MCM3AP, THUMPD1, RRH, NFIA, GCC2, STAT4, PANK2, SP140L, STAM, TMEM164, SMIM3, ATG9A, ELAVL1, PDCL2, PRKY, CITED2, DMTN, CYTL1, ZSWIM3, MARF1, ZNF155, RASA3, SIPA1, EFCAB13, MAST4,
SNX16, VPS13D, IL40, CHD5, GFOD3P, DNAJC16, PROZ, LPAR4, KMT2A, ZNF345, GSPT1, ZNF337, VPS37B, AFG1L, ZNF280D, ZNF582, UBXN10, ZNF510, CRACD, LYG1, SLC38A6, KCNE2, HEXIM1, TBCEL

Low expression (434):
ATRAID, CHLSN, BSG, MRPL33, FUBP1, PPA1, CAPSL, UQCRQ, ELOA2, MIPEP, DYRK2, TXNDC15, SMYD2, PCDHB18P, THSD7B, POU3F4, RNF7, CRX, TRAPPC2L, CYP7A1, MRPL32, CBL, UBXN2A, ADCY3, COPRS,
RAB10, ALG14, GPN1, CNIH4, LOC100505878, WDR18, MVD, CCR10, MTA3, FBXW4, GOT2, HRAS, KCNC3, NDUFS7, MRPS17, ATP1A4, NTAQ1, ARHGAP5-AS1, FABP1, ITGB1BP1, FBXL16, TRMT61B, TEF, RNASEH1, FOXL1,
UQCR11, PET117, MANF, CCDC107, AP1S1, MALSU1, PFN2, DLL4, RAPGEF1, SF3B6, KLHL27, NR1H4, DNAH11, MRPS7, FRMD7, TIGAR, DPY30, EMC9, MSANTD3, TEDC1, C17orf75, POP7, ARHGAP5, VAV2, KIAA0930,
ACP1, PGM1, SLC35F6, SCAMP4, MALT1, TRPV5, CUEDC1, UBTD2, MRPL55, MEX3D, AP3D1, FBXO21, TRAF4, TMEM268, SNAP47, SUMF2, PREB, FLRT1, FHAD1, KRT19P2, EEPD1, PARD3, PDE8A, GLB1L3, PELI3,
SNCG, DBI, SEPTIN9, CYSTM1, TRPT1, RERGL, EIF2B2, SGPL1, CYMP, SFXN1, LRTOMT, NSAP11, PSMD2, LCLAT1, MRPS16, SCN4B, RAPSN, AMZ2, NPC1, DYNC2I2, DNAJB11, GSTZ1, MSMO1, NMRK2, HMCES,
A2ML1, SLC17A6, GIPC2, PVR, PYCR3, SLC27A4, BUD23, PHKG1, TYSND1, TMEM14A, CHCHD2, TACO1, POR, NUBPL, TGFB3, VENTX, IL17RE, EPRS1, CISD3, LHB, SELENOI, PHACTR3, PIF1, DCSTAMP, NIPSNAP1,
PMM1, SLC36A1, APOA1, FZD8, SNX17, CPNE3, MPZL1, LAMA1, NDUFS4, PPP4R2, NCS1, PDIA6, TM4SF20, TMEM208, COA1, PSMD12, TMEM106C, PSRC1, KLC2, SLC3A2, NINJ1, EPB41L5, HDHD5, SLC25A1, NT5DC3,
FBXL2, SCRN1, TBC1D9, CHCHD6, IARS2, ERGIC1, RALA, RRM2, NXPH4, PDIA4, TMEM18, CEP55, ATP11C, SLC12A9, FBP1, FAM81A, ATP6V1B1, PDHA2, MYBPC2, SSR3, MRPL40, FUT7, GOLM1, SPATA24, IL17RA,
SSC4D, CWC27, PLXNA1, DUSP16, LOC151121, NLN, LOC284950, POLR2C, DSCR4, BPHL, GEMIN6, SPMIP8, OSBPL11, DYNLL2, CABLES1, MRPS28, SDF2L1, DENND11, MRPL11, RPA3, WFS1, UTP20, DYNLT2B, HSP90B1, SLC2A6,
PYY, SLC4A1AP, CBX2, KDM4C, SLC25A26, SCARB1, UFD1, TMEM243, B3GNT1, S1PR5, SLC25A4, GLT8D1, ZNF827, CCDC134, CAD, APOF, BUD31, SPDYE1, PTS, ANXA2P1, FAM167B, PABPC5, MRPL15, DCAF12L2, CINP,
FAHD2A, CMC2, IFT43, BICDL1, RPL22L1, HOMER1, ADGRA2, LRFN3, COPS6, NME1, TMEM54, DOCK1, SIX6, MYH1, SPO11, RGMB, KLHL7, EMG1, CTXN1, MIX23, SPESP1, TRAV22, RALGPS2, MVB12B, SLC15A4,
DENND2B, UBE2E2, TAS1R2, ERGIC2, ICMT, ATP9A, TTC9B, FAM107B, FZR1, EPOP, ALOX15B, MGC12916, UNC119B, GGCX, AP3M2, PSMD11, FAM219A, SGTA, E2F7, GRIP2, PEX5, USP13, PIGO, OR2B6, LGALS2,
ZFHX3, CASK, SLC25A10, FAM174C, ANKRD33, DYDC1, TLE5, EMC8, CNTN2, BPGM, AAGAB, SLCO5A1, C2CD4C, SOBP, CD200, HINT2, SAR1A, SRA1, REEP5, AMN, ARRDC3, PARP3, NT5C3B, HMOX2, CKLF,
TMEM107, CKAP4, SLC49A4, THUMPD3, MSC, CHST9, ZNF717, LILRA3, PGAP1, DHCR7, RCN2, FOCAD, UQCRC1, TOMM5, SMAD7, LOC100289098, SCRIB, GSG1, ODC1, LPA, ASNS, DUOX1, CLDN12, TEX29, SLC38A1,
ANG, KNOP1, PBK, APBB2, TMOD2, FGF23, LPCAT1, ADAMTSL5, ZEB1-AS1, ITM2C, POLDIP2, HCRTR1, APOB, NUP88, LMNB2, ABLIM1, DIPK1A, ACSL3, PSD, CHCHD7, CLEC14A, GMFB, YIPF5, ORM1, NF1,
C5orf15, ZDHHC8BP, CCDC50, PPP1CB, ATP5F1D, FITM2, ATP6V1D, DPT, LRRC1, ABHD12, SLC39A6, AKTIP, KCNJ4, HIP1R, PTPRF, EMC6, IQCK, GARS1, PHGDH, HSF4, TFF1, TUSC2, UBXN2B, MGST3, TPI1,
C3P1, BCAS4, EXD3, CIB2, PTPN3, CYS1, SPCS1, EZR, NTNG2, DMXL2, OPRK1, SUSD4, MOSPD1, TMEM8B, NOL3, MAGEA11, FMNL2, UQCC3, TSLIG1, AHSA1, GPR173, CACTIN, MMP11, PXDC1, AGO2,
GNG12, ADI1, SLC31A1, CYP51A1, ATP1B3, CHST8, PAWR, ATP5MF, LRRC42

Gene list: UT7
Human acute myeloid leukemia established from the bone marrow of a 64-year-old man with acute myeloid leukemia (AML M7) at diagnosis in 1988; cells are constitutively cytokine-dependent and responsive to various cytokines. (BRENDA Tissue and Enzyme Source Ontology, BTO_0000960)
